Disease: neurodevelopmental disorder with achalasia, polyneuropathy, and alacrima
Species: Xenopus tropicalis
Database: Alliance of Genome Resources disease annotations
Description: A syndrome characterized by mild developmental delay/impaired intellectual development, variable achalasia, and peripheral motor polyneuropathy without endocrine abnormalities  that has material basis in homozygous mutation in the NDC1 gene (610115) on chromosome 1p32.
Identifier: DOID:0070807
Synonyms: NEDAPA
Parent terms: is a autosomal recessive disease; is a polyneuropathy; is a syndrome; is a Alacrima; is a Neurodevelopmental Disorders; is a achalasia
Evidence codes: IEA electronic annotation

Associated genes (1):
- ndc1 (NDC1 transmembrane nucleoporin): implicated via orthology, IEA based on NDC1 (Hsa)
